microRNA set: GAGCUUA
Species: Sus scrofa
Database: miEAA, miRBase Seed family mature

microRNAs (1):
- ssc-miR-27b-5p
